Organism: Rattus norvegicus
Source: Gene Ontology annotations
Aspect: cellular component
Evidence codes: IBA biological aspect of ancestor; IEA electronic annotation; ISO sequence orthology

Genes annotated directly (7):
- Bcl9 (BCL9, transcription coactivator): part of, IBA; IEA; ISO
- Bcl9l (BCL9 like): part of, IEA; ISO
- Ldb1 (LIM domain binding 1): part of, IEA; ISO
- Lef1 (lymphoid enhancer binding factor 1): part of, IBA; ISO
- Pygo1 (pygopus family PHD finger 1): part of, IBA
- Pygo2 (pygopus family PHD finger 2): part of, IBA; IEA; ISO
- Tcf7l2 (transcription factor 7 like 2): part of, IBA

Genes annotated directly: part of, ISO (5):
Ctnnb1 Tcf4 Tle1 Tle3 Tle4

GO term: beta-catenin-TCF complex
A protein complex that contains beta-catenin and a member of the T-cell factor (TCF)/lymphoid enhancer binding factor (LEF) family of transcription factors.
Identifier: GO:1990907
Parent terms: is a RNA polymerase II transcription regulator complex
Child terms with annotated genes: beta-catenin-TCF7L2 complex (3)
